# Organic Writer'S Cramp

Organism: Homo sapiens
Source: Harmonizome dataset DisGeNET Gene-Disease Associations
Set type: disease
Association: gene-disease associations curated from genetic association studies
Measurement: genetic association by data aggregation from genome-wide association and other genetic association studies

Genes (8):
ANKK1, ARSG, CLCN1, DRD2, PRKRA, SGCE, SLC2A1, TOR1A

Link: https://www.disgenet.org/browser/0/1/0/C0154676
